Phenotype: decreased sister chromatid cohesion along chromosome arms during mitotic interphase
Species: Schizosaccharomyces pombe
Database: PomBase single-locus phenotype annotations
Description: A cellular process phenotype in which cohesion between sister chromatids is decreased along the length of the chromosome arms during interphase of the mitotic cell cycle.
Identifier: FYPO:0007209
Synonyms: decreased mitotic sister chromatid cohesion along chromosome arms during interphase; decreased sister chromatid cohesion along chromosome arms during interphase of mitotic cell cycle; decreased sister chromatid cohesion along chromosome arms during mitotic interphase during vegetative growth; reduced sister chromatid cohesion along chromosome arms during mitotic interphase
Parent terms: is a abnormal mitotic sister chromatid cohesion

Genes whose perturbation gives this phenotype (3):
- mto1 (gamma tubulin complex linker Mto1): mto1delta (deletion, microscopy) PMID:31483748
- snf21 (RSC-type complex ATPase Snf21): snf21-36 (amino_acid_mutation, Not assayed or wild type, microscopy) PMID:32277274
- psc3 (mitotic cohesin complex non-SMC subunit Psc3): psc3-1T (unknown, Not assayed or wild type, microscopy) PMID:31483748
